Organism: Danio rerio
Source: ZFIN single-gene phenotypes, by affected structure or process
Aspect: zebrafish anatomy

Genes whose perturbation gives this phenotype (2):
- myh9a (myosin, heavy chain 9a, non-muscle): (surrounding pronephric podocyte cell projection) WT + MO1-myh9a ZDB-PUB-110823-5
- npnta (nephronectin a): (increased width) WT + MO2-npnta ZDB-PUB-211101-3

Phenotype: lamina densa
Middle layer of the glomerular basement membrane.
Identifier: ZFA:0005286
Parent terms: is a acellular anatomical structure; part of glomerular basement membrane
